Organism: Macaca mulatta
Source: Gene Ontology annotations
Aspect: biological process
Evidence codes: IBA biological aspect of ancestor; IEA electronic annotation; ISS sequence or structural similarity

Genes annotated directly (3):
- CCDC92 (coiled-coil domain containing 92): involved in, IBA
- NLRP3 (NLR family pyrin domain containing 3): involved in, IEA; ISS
- PYCARD (PYD and CARD domain containing): involved in, IEA

GO term: NLRP3 inflammasome complex assembly
The aggregation, arrangement and bonding together of a set of components to form the NLRP3 inflammasome complex, occurring at the level of an individual cell.
Identifier: GO:0044546
Synonyms: NALP3 inflammasome complex assembly
Parent terms: is a canonical inflammasome complex assembly
